Disease: Thoracic kyphosis
Species: Homo sapiens
Database: DisGeNET, all sources
UMLS: C1184919
Class: Finding

Score 0.1 to 0.3 (21):
ALDH3A2, COL2A1, ERCC2, ERCC3, GTF2E2, TONSL, PIK3C2A, PTCH1, TRAPPC2, RNF113A, PHF8, ANKRD11, SMARCAL1, DYM, SELENON, XYLT2, TMEM231, SRD5A3, WDR81, MPLKIP, GTF2H5
